Organism: Dictyostelium discoideum
Source: Gene Ontology annotations
Aspect: molecular function
Evidence codes: IBA biological aspect of ancestor

Genes annotated directly: enables, IBA (5):
ucpC, DDB_G0286611, DDB_G0268060, DDB_G0276663, DDB_G0268074

GO term: sulfate transmembrane transporter activity
Enables the transfer of sulfate ions, SO4(2-), from one side of a membrane to the other.
Identifier: GO:0015116
Synonyms: sulphate transporter activity
Parent terms: is a sulfur compound transmembrane transporter activity
Child terms with annotated genes: secondary active sulfate transmembrane transporter activity (2)
